# interleukin-1 receptor binding

Organism: Homo sapiens
Source: Harmonizome dataset GO Molecular Function Annotations 2023
Set type: molecular function
Association: gene-molecular function associations from curated gene annotations
Measurement: association by literature curation

Interacting selectively and non-covalently with the interleukin-1 receptor. (Gene Ontology, GO_0005149)

Genes (10):
ERAP1, IL36B, IL36A, IL37, IL1B, IL1RAP, TRIP6, IL1RN, TLR5, TLR9

Link: http://amigo.geneontology.org/amigo/term/GO:0005149
